Disease: Tibial hemimelia-polysyndactyly-triphalangeal thumb syndrome
Species: Homo sapiens
Database: Orphanet rare diseases and associated genes
Description: Tibial hemimelia-polysyndactyly-triphalangeal thumb syndrome is a rare, genetic dysostosis syndrome, with marked inter- and intra-familial variation, typically characterized by triphalangeal thumbs, hand and/or foot polysyndactyly and/or absent/hypoplastic tibiae (associated with duplication of fibulae in some cases), although isolated triphalangeal thumbs have also been reported. It is often accompanied with remarkable short stature and additional features may include radio-ulnar synostosis and hand oligodactyly, as well as abnormal carpal and metatarsal bones.
Identifier: ORPHA:988
Parent terms: is a Syndrome with limb reduction defects; is a Genetic syndrome with limb reduction defects

Associated genes (2):
- LMBR1 (limb development membrane protein 1): disease-causing germline mutation(s), PMID:19847792
- SHH (sonic hedgehog signaling molecule): disease-causing germline mutation(s), PMID:9600232
